fucose metabolic process
Arabidopsis thaliana, Gene Ontology annotations

The chemical reactions and pathways involving fucose, or 6-deoxygalactose, which has two enantiomers, D-fucose and L-fucose.

Identifier: GO:0006004
Synonyms: fucose metabolism
Parent terms: is a hexose metabolic process
Child terms with annotated genes: fucose biosynthetic process (2); L-fucose metabolic process (2)
Aspect: biological process
Evidence codes: IBA biological aspect of ancestor

Genes annotated directly (1):
- FUC1 (alpha-L-fucosidase 1): involved in, IBA

Further genes annotated to more specific terms (3):
FUT11, GER1, MUR3
